Disease: thrombosis
Species: Saccharomyces cerevisiae S288C
Database: Alliance of Genome Resources disease annotations
Description: A vascular disease caused by the formation of a blood clot inside a blood vessel, obstructing the flow of blood through the circulatory system.
Identifier: DOID:0060903
Synonyms: Blood Clot; Blood Clots; Thromboses; Thrombus
Parent terms: is a vascular disease; is a Embolism and Thrombosis
Child terms with annotated genes: Venous Thrombosis (4)
Evidence codes: IEA electronic annotation

Associated genes (2):
- MET12 (methylenetetrahydrofolate reductase (NAD(P)H) MET12): implicated via orthology, IEA based on MTHFR (Hsa)
- MET13 (methylenetetrahydrofolate reductase (NAD(P)H) MET13): implicated via orthology, IEA based on MTHFR (Hsa)

Further genes annotated to more specific terms (2):
AQY1, YLL053C
